Organism: Caenorhabditis elegans
Source: WormEnrichr library Coexpression Predicted GO Cellular Component 2018
Set type: genes predicted for the term from their co-expression with genes already linked to it

Genes (113):
- acly-2 (ATP-citrate synthase)
- asb-1 (ATP synthase F(0) complex subunit B1, mitochondrial)
- asfl-1 (putative histone chaperone asf-1-like protein)
- atx-3 (Ataxin-3 homolog)
- cas-2 (C-CAP/cofactor C-like domain-containing protein)
- cdc-25.1 (M-phase inducer phosphatase cdc-25.1)
- cdc-48.1 (Transitional endoplasmic reticulum ATPase homolog 1)
- cec-10 (Chromo domain-containing protein)
- ced-3 (Cell death protein 3 subunit p17)
- cep-1 (Transcription factor cep-1)
- cgh-1 (ATP-dependent RNA helicase cgh-1)
- chl-1 (ATP-dependent DNA helicase chl-1)
- cin-4 (DNA topoisomerase-like protein cin-4)
- clk-2 (Telomere length regulation protein clk-2)
- cpar-1 (Histone H3-like centromeric protein cpar-1)
- cpb-1 (Cytoplasmic polyadenylation element-binding protein 1)
- cpb-3 (Cytoplasmic polyadenylation element-binding protein 3)
- csr-1 (Piwi domain-containing protein)
- cyb-2.1 (G2/mitotic-specific cyclin-B)
- cyb-2.2 (Cyclin N-terminal domain-containing protein)
- cye-1 (G1/S-specific cyclin-E)
- daf-18 (Phosphatidylinositol 3,4,5-trisphosphate 3-phosphatase and dual-specificity protein phosphatase daf-18)
- deps-1 (P-granule-associated protein deps-1)
- dgtr-1 (Acyltransferase)
- dna-2 (DNA replication ATP-dependent helicase/nuclease DNA2)
- egg-4 (Inactive protein-tyrosine phosphatase egg-4)
- egg-5 (Inactive protein-tyrosine phosphatase egg-5)
- ego-1 (RNA-directed RNA polymerase)
- exo-3 (DNA-(apurinic or apyrimidinic site) endonuclease;exodeoxyribonuclease III)
- F52B5.2 (Protein kinase domain-containing protein)
- F52C6.3 (Ubiquitin-like domain-containing protein)
- gla-3 (C3H1-type domain-containing protein)
- gld-1 (Female germline-specific tumor suppressor gld-1)
- gld-3 (Defective in germ line development protein 3)
- glh-2 (ATP-dependent RNA helicase glh-2)
- glh-3 (ATP-dependent RNA helicase glh-3)
- glp-1 (glp-1/Notch intracellular domain)
- gly-14 (Alpha-1,3-mannosyl-glycoprotein 2-beta-N-acetylglucosaminyltransferase)
- gpd-1 (Glyceraldehyde-3-phosphate dehydrogenase 1)
- gpd-4 (Glyceraldehyde-3-phosphate dehydrogenase 4)
- hcp-4 (HoloCentric chromosome binding Protein)
- him-3 (HORMA domain-containing protein)
- hmg-12 (High mobility group protein hmg-12)
- hop-1 (Presenilin hop-1)
- hrde-1 (Argonaute protein hrde-1)
- htp-1 (HORMA domain-containing protein)
- htp-2 (HORMA domain-containing protein)
- htp-3 (HORMA domain-containing protein)
- ima-1 (Importin subunit alpha-1)
- ima-2 (Importin subunit alpha-2)
- immt-2 (MICOS complex subunit MIC60-2)
- kca-1 (Kinesin Cargo Adaptor)
- klp-18 (Kinesin motor domain-containing protein)
- klp-19 (Kinesin-like protein klp-19)
- M116.5 (Calponin homology domain-containing protein)
- mex-5 (Zinc finger protein mex-5)
- morc-1 (ATPase morc-1)
- mre-11 (Double-strand break repair protein mre-11)
- msh-2 (DNA mismatch repair proteins mutS family domain-containing protein)
- msh-5 (MutS protein homolog 5)
- mut-14 (RNA helicase)
- mut-7 (Exonuclease mut-7)
- nmy-2 (Myosin-11)
- nse-1 (Phorbol-ester/DAG-type domain-containing protein)
- ntl-2.2 (NOT2/NOT3/NOT5 C-terminal domain-containing protein)
- oma-2 (CCCH-type zinc finger protein oma-2)
- orc-1 (Origin recognition complex subunit 1)
- parp-1 (Poly)
- pgl-2 (P granule abnormality protein 2)
- plk-2 (Serine/threonine-protein kinase plk-2)
- pold-1 (DNA polymerase delta catalytic subunit)
- polh-1 (DNA polymerase eta)
- ppw-1 (Piwi domain-containing protein)
- prde-1 (piRNA biogenesis factor prde-1)
- prg-1 (Piwi-like protein 1)
- puf-5 (Pumilio domain-containing protein 5)
- puf-8 (PUM-HD domain-containing protein)
- rad-51 (DNA repair protein RAD51 homolog)
- rad-54.L (DNA repair and recombination protein RAD54-like)
- rcor-1 (REST corepressor rcor-1)
- rec-8 (Meiotic recombination protein rec-8)
- rga-3 (Rho-GAP domain-containing protein)
- rme-2 (EGF-like domain-containing protein)
- rnp-8 (RRM domain-containing protein)
- rpl-11.1 (Large ribosomal subunit protein uL5A)
- rpn-5 (PCI domain-containing protein)
- rrf-3 (RNA-directed RNA polymerase)
- rtel-1 (Regulator of telomere elongation helicase 1 homolog)
- sart-3 (Spliceosome associated factor 3, U4/U6 recycling protein)
- scc-1 (Sister chromatid cohesion protein 1)
- sdha-2 (Succinate dehydrogenase)
- sep-1 (Separin homolog sep-1)
- smc-6 (Structural maintenance of chromosomes protein 6 homolog smc-6)
- snpc-1.2 (SNAPc (Small Nuclear RNA Activating Complex) homolog)
- spd-1 (Protein regulator of cytokinesis 1)
- spd-5 (Spindle-defective protein 5)
- such-1 (Suppressor of spindle checkpoint defect 1)
- syp-4 (Synaptonemal complex protein 4)
- T24C4.5 (DNA primase)
- tbc-2 (PH domain-containing protein)
- tdc-1 (Tyrosine decarboxylase)
- tdpt-1 (5'-tyrosyl-DNA phosphodiesterase)
- top-3A (DNA topoisomerase 3)
- ufd-3 (PUL domain-containing protein;Ubiquitin fusion degradation protein 3 homolog)
- usip-1 (U6 snRNA-specific terminal uridylyltransferase)
- vha-7 (V-type proton ATPase 116 kDa subunit a 4)
- wago-1 (Argonaute protein wago-1)
- wdr-5.3 (WD repeat-containing protein wdr-5.3)
- wee-1.3 (Membrane-associated tyrosine- and threonine-specific cdc2-inhibitory kinase wee-1.3)
- wrn-1 (ATP-dependent helicase wrn-1)
- xpb-1 (General transcription and DNA repair factor IIH helicase/translocase subunit XPB)
- ythc-2 (putative ATP-dependent RNA helicase spindle-E)
- zim-3 (C2H2-type domain-containing protein)

Gene list: lateral element (GO:0000800)
